R2TP complex
Mus musculus, Gene Ontology annotations

A highly conserved protein complex comprised of two ATP-dependent DNA helicases (Rvb1p and Rvb2p in yeast, Pontin52 and Reptin52 in humans), Pih1p in yeast or PIH1D1 in humans, and Tah1 in yeast or RPAP3 in humans. The complex associates with Hsp90 and is thought to have a role in assembly of large protein or protein/nucleic acid complexes. In this role it is involved in multiple processes such as box C/D snoRNP biogenesis, phosphatidylinositol-3 kinase-related protein kinase (PIKK) signaling, RNA polymerase II assembly, and others.

Identifier: GO:0097255
Parent terms: is a protein-containing complex
Aspect: cellular component
Evidence codes: IBA biological aspect of ancestor; IEA electronic annotation; ISO sequence orthology; ISS sequence or structural similarity

Genes annotated directly (5):
- Pih1d1 (PIH1 domain containing 1): part of, IBA; IEA; ISO
- Pih1d2 (PIH1 domain containing 2): part of, IBA
- Rpap3 (RNA polymerase II associated protein 3): part of, IEA; ISO
- Ruvbl1 (RuvB-like AAA ATPase 1): part of, ISS; IBA; IEA; ISO
- Ruvbl2 (RuvB-like AAA ATPase 2): part of, ISS; IBA; IEA; ISO
